Organism: Homo sapiens
Source: MSigDB 2026.2.Hs, GO molecular function

Members (63):
RAB4A RAP2C RERG RHOB KRAS RAB35 TRIM23 RALB RHOT2 RAB5B RAB27B RAB31 MIEF1 GEM NME2 UCP1 NME3 RRAGC RAN RAB17 RAB14 RAB10 RAB22A SEPTIN12 RAB9A
RHEB RAB11B RRAS RAB8B RAP2A ARL8B ARL3 RRAGD GBP1 DNM1 RAB8A RAB29 GNAI3 RAB12 SRP54 RHOT1 RAB5A RAB9B HRAS DYNC1LI1 RAB7A UCP2 RAP2B RAB5C RAB21
GNAT1 RAB2A RAB3B ARL2 RAB18 RASEF NME1 RAB27A RALA RAB28 RAP1B ARF6 GNAI1

Gene list: GOMF_GDP_BINDING
GDP binding
Exact source: GO:0019003
